Organism: Homo sapiens
Source: Enrichr library Virus-Host PPI P-HIPSTer 2020
Set type: human proteins that interact, or are predicted to interact, with a virus or viral protein
Resource: http://phipster.org/

Genes (9):
- NPM1 (nucleophosmin 1)
- VCAM1 (vascular cell adhesion molecule 1)
- YWHAE (tyrosine 3-monooxygenase/tryptophan 5-monooxygenase activation protein epsilon)
- GRB2 (growth factor receptor bound protein 2)
- APP (amyloid beta precursor protein)
- YWHAZ (tyrosine 3-monooxygenase/tryptophan 5-monooxygenase activation protein zeta)
- YWHAQ (tyrosine 3-monooxygenase/tryptophan 5-monooxygenase activation protein theta)
- BRCA1 (BRCA1 DNA repair associated)
- FN1 (fibronectin 1)

Set: Sapovirus Hu/G1/BE-HPI01/DE/2012 VP1
